Organism: Homo sapiens
Source: Enrichr library CellMarker Augmented 2021
Set type: marker genes of a cell type
Resource: http://biocc.hrbmu.edu.cn/CellMarker/

Genes (99):
- ACTA2 (actin alpha 2, smooth muscle)
- ACTG2 (actin gamma 2, smooth muscle)
- ADAM33 (ADAM metallopeptidase domain 33)
- ADAMTS12 (ADAM metallopeptidase with thrombospondin type 1 motif 12)
- ADAMTS2 (ADAM metallopeptidase with thrombospondin type 1 motif 2)
- ADAMTS5 (ADAM metallopeptidase with thrombospondin type 1 motif 5)
- ADAMTSL1 (ADAMTS like 1)
- ADGRL4 (adhesion G protein-coupled receptor L4)
- ANGPTL2 (angiopoietin like 2)
- ASPN (asporin)
- BGN (biglycan)
- C1QTNF5 (C1q and TNF related 5)
- C1R (complement C1r)
- C1S (complement C1s)
- CALD1 (caldesmon 1)
- CCDC80 (coiled-coil domain containing 80)
- CDH11 (cadherin 11)
- CNN1 (calponin 1)
- COL12A1 (collagen type XII alpha 1 chain)
- COL14A1 (collagen type XIV alpha 1 chain)
- COL15A1 (collagen type XV alpha 1 chain)
- COL16A1 (collagen type XVI alpha 1 chain)
- COL1A1 (collagen type I alpha 1 chain)
- COL1A2 (collagen type I alpha 2 chain)
- COL3A1 (collagen type III alpha 1 chain)
- COL4A1 (collagen type IV alpha 1 chain)
- COL4A2 (collagen type IV alpha 2 chain)
- COL5A1 (collagen type V alpha 1 chain)
- COL5A2 (collagen type V alpha 2 chain)
- COL6A1 (collagen type VI alpha 1 chain)
- COL6A2 (collagen type VI alpha 2 chain)
- COL6A3 (collagen type VI alpha 3 chain)
- CRYAB (crystallin alpha B)
- CXCL12 (C-X-C motif chemokine ligand 12)
- DCN (decorin)
- DDR2 (discoidin domain receptor tyrosine kinase 2)
- DES (desmin)
- DPT (dermatopontin)
- EDNRA (endothelin receptor type A)
- EFEMP2 (EGF-like fibulin extracellular matrix protein 2)
- EMILIN1 (elastin microfibril interfacer 1)
- FAP (fibroblast activation protein alpha)
- FBN1 (fibrillin 1)
- FIBIN (fin bud initiation factor homolog)
- FLNC (filamin C)
- FMOD (fibromodulin)
- FN1 (fibronectin 1)
- FNDC1 (fibronectin type III domain containing 1)
- FSTL1 (follistatin like 1)
- HSPB2 (heat shock protein family B (small) member 2)
- HSPB2-C11orf52 (HSPB2-C11orf52 readthrough (NMD candidate))
- HSPB6 (heat shock protein family B (small) member 6)
- HSPB7 (heat shock protein family B (small) member 7)
- HTRA1 (HtrA serine peptidase 1)
- HTRA3 (HtrA serine peptidase 3)
- IGFBP5 (insulin like growth factor binding protein 5)
- ISLR (immunoglobulin superfamily containing leucine rich repeat)
- JPH2 (junctophilin 2)
- LAMA2 (laminin subunit alpha 2)
- LAMA4 (laminin subunit alpha 4)
- LMOD1 (leiomodin 1)
- LTBP2 (latent transforming growth factor beta binding protein 2)
- LUM (lumican)
- MEDAG (mesenteric estrogen dependent adipogenesis)
- MFAP4 (microfibril associated protein 4)
- MMP2 (matrix metallopeptidase 2)
- MRGPRF (MAS related GPR family member F)
- MXRA5 (matrix remodeling associated 5)
- MYL9 (myosin light chain 9)
- MYOCD (myocardin)
- NID2 (nidogen 2)
- NNMT (nicotinamide N-methyltransferase)
- OLFML3 (olfactomedin like 3)
- PAMR1 (peptidase domain containing associated with muscle regeneration 1)
- PCDH18 (protocadherin 18)
- PDGFRA (platelet derived growth factor receptor alpha)
- PDGFRB (platelet derived growth factor receptor beta)
- PDZRN3 (PDZ domain containing ring finger 3)
- PODN (podocan)
- POSTN (periostin)
- PRRX1 (paired related homeobox 1)
- SLIT3 (slit guidance ligand 3)
- SOD3 (superoxide dismutase 3)
- SPARC (secreted protein acidic and cysteine rich)
- SRPX (sushi repeat containing protein X-linked)
- SRPX2 (sushi repeat containing protein X-linked 2)
- SSC5D (scavenger receptor cysteine rich family member with 5 domains)
- SULF1 (sulfatase 1)
- SVEP1 (sushi, von Willebrand factor type A, EGF and pentraxin domain containing 1)
- SYNPO2 (synaptopodin 2)
- TAGLN (transgelin)
- TEK (TEK receptor tyrosine kinase)
- THBS2 (thrombospondin 2)
- THY1 (Thy-1 cell surface antigen)
- TIMP3 (TIMP metallopeptidase inhibitor 3)
- TMEM47 (transmembrane protein 47)
- TNS2 (tensin 2)
- TPM1 (tropomyosin 1)
- TPM2 (tropomyosin 2)

Gene list: Myofibroblast:Lung
